Organism: Mus musculus
Source: MSigDB 2026.2.Mm, GO biological process

Members (30):
Arg1, Btk, C3, Cd177, Ddx1, Ddx21, Dhx36, F2rl1, Fcer1g, Fcgr1, Fcgr3, Ighg1, Ighg2b, Ighg2c, Ighg3, Itgam, Itgb2, Itgb2l, Lypd10, Lypd11, Mavs, Pomc, Ptafr, Rigi, Sell,
Spi1, Stap1, Stx4a, Ticam1, Tyrobp

Gene list: GOBP_POSITIVE_REGULATION_OF_MYELOID_LEUKOCYTE_MEDIATED_IMMUNITY
positive regulation of myeloid leukocyte mediated immunity
Exact source: GO:0002888
